Organism: Homo sapiens
Source: Rat Genome Database disease ontology annotations
Evidence codes: EXP inferred from experiment; IAGP association of genotype and phenotype

Genes annotated directly (1):
- SMARCAD1 (SNF2 related chromatin remodeling ATPase with DExD box 1): EXP from CTD; IAGP from ClinVar; IAGP from OMIM; 1 more

Disease: Sclerotylosis
Huriez syndrome (HRZ) is characterized by the triad of congenital scleroatrophy of the distal extremities, palmoplantar keratoderma, and hypoplastic nail changes. The development of aggressive squamous cell carcinoma (SCC) in areas of affected skin is a distinctive feature of the syndrome, occurring in approximately 15% of patients. HRZ-associated SCC shows early onset, mostly in the third to fourth decades of life, and early metastasis formation. HRZ is caused by heterozygous mutation in the SMARCAD1 gene on chromosome 4q22. (OMIM)
Identifier: DOID:9001225
Synonyms: HRZ; Huriez syndrome; KERATODERMA WITH SCLEROATROPHY OF THE EXTREMITIES; Scleroatrophic and keratotic dermatosis of limbs; TYS
Parent terms: is a keratosis; is a localized scleroderma; is a Skin Neoplasms
